# bone mineralization

Organism: Mus musculus
Source: miEAA, miRPathDB GO Biological process mature

microRNAs (8):
- mmu-miR-125b-2-3p
- mmu-miR-133a-3p
- mmu-miR-133b-3p
- mmu-miR-148a-3p
- mmu-miR-148b-3p
- mmu-miR-152-3p
- mmu-miR-1960
- mmu-miR-201-5p
